Absence of renal corticomedullary differentiation
Homo sapiens, Human Phenotype Ontology gene annotations

A lack of differentiation between renal cortex and medulla on diagnostic imaging.

Identifier: HP:0005564
Synonyms: Absent renal corticomedullary differentiation; Loss of corticomedullary differentiation
Parent terms: is a Abnormal renal corticomedullary differentiation

Genes with this phenotype in their diseases (7):
- PKHD1 (PKHD1 ciliary IPT domain containing fibrocystin/polyductin): polycystic kidney disease 4 (OMIM:263200)
- PAX2 (paired box 2): renal coloboma syndrome (OMIM:120330, 1/4)
- IFNG (interferon gamma): tuberous sclerosis 2 (OMIM:613254, 1/1)
- H4C3 (H4 clustered histone 3): Tessadori-van Haaften neurodevelopmental syndrome 1 (OMIM:619758, 1/3)
- PBX1 (PBX homeobox 1): congenital anomalies of kidney and urinary tract syndrome with or without hearing loss, abnormal ears, or developmental delay (OMIM:617641, 1/5)
- TSC2 (TSC complex subunit 2): tuberous sclerosis 2 (OMIM:613254, 1/1)
- INVS (inversin): nephronophthisis 2 (OMIM:602088)
